Transcription factor: ZNF516 (zinc finger protein 516)
Species: Homo sapiens
Database: ChEA3 tissue library, prostate
Content: genes co-expressed with the factor in samples of this tissue

Co-expressed genes (300):
TNS1, SYNE1, SVIL, CSDC2, SPTBN1, TIMP3, RBPMS, ADCY5, LRP1, SLC12A4, PALLD, COL27A1, DENND2B, HIC1, SYNPO2, SNED1, PLXNC1, STARD9, KANK1, INSR, MYOCD, GSN, ZBTB4, FOSL2, FOXO1,
SORBS1, ZNF423, AHNAK, CACNA1C, MAML2, CSRP1, SIK3, MYLK, LTBP4, PPP1R12B, NHSL2, ZNF655, TACC1, SETBP1, CRISPLD2, MEIS1, CREBBP, THSD4, GAS7, COL4A4, BCL2, TRANK1, SYNE2, AKNA, RASSF2,
DUSP1, AKAP13, ATXN1, PTGDS, KIAA1210, SNX33, FLNA, ACACB, MYH11, KSR1, ARHGEF17, STAT6, BOC, AOPEP, LENG8, HDAC4, PHLDB1, MACF1, PLEKHM1P1, DAAM2, DMWD, JCAD, MYO9B, CHST3, ABCA8,
FBXO32, SYTL4, PLEKHG2, PLAGL1, TIMP2, GPRASP1, CRY2, CDH23, SLC27A1, FGFR1, MCC, MYO15B, EGR1, SLC8A1, EVA1C, TEP1, FMNL3, IL4R, EPAS1, ADGRA2, SHROOM4, ARID1B, FBN1, SPEG, COL18A1,
SMG6, COL14A1, PML, ZFP36, ARHGEF40, DMD, RASL12, TRAPPC12, KIF13B, PARVA, ERC1, CFLAR, KLHL29, FNBP1, CRTC3, LDLRAD4, LARGE1, PDGFRB, RREB1, COL4A3, NLRP1, NCKAP5L, SH3PXD2A, SAMD4B, RORA,
IRAG1, FAT4, TAGLN, ELN, SUPT20HL2, RIN3, PTGIS, TRIM56, SMTN, LAMA2, PER2, PCSK7, KIAA1217, NFASC, DNHD1, CGNL1, CACNA1H, EZH1, ZSCAN18, GAS6, AUTS2, MECP2, EMILIN1, JPH2, ADAM33,
EP300, SYNPO, BNC2, KANK2, TPM1, CIITA, CEP68, MTMR3, LPP, DENND3, EHBP1L1, JUNB, ITIH5, TEAD3, TSHZ2, PTCH1, TMEM63A, TNRC18, ITGA9, LCNL1, SNRNP70, SFRP1, KDM5D, PER1, PKD1,
TTLL3, PRDM11, CD93, KLC1, FOS, KMT2D, FAM120B, PIEZO2, COL16A1, RNF213, ZBTB20, DACT1, KMT2B, SERPINB9, KLF2, FBLN1, ATP2B4, MSRB3, XYLT1, CPAMD8, ZNF532, VPS13D, RAB11FIP1P1, NR4A1, MLLT6,
VSTM4, EVC, ACCS, PLEKHO2, RGS12, LTBP3, SOCS3, CARINH, DNAAF9, GALNT17, ITGA1, RP11-958N24.1, NOTCH2, TPCN2, MEF2D, MYO1F, EGLN2, CNN1, TSC22D2, RBFOX2, MXRA5, PBX1, CYTH1, KANSL1, PKD1P6,
MAP1A, CIC, TCF4, TSHZ3, ZFP36L2, ZFP36L1, LCAT, SORBS2, DLC1, SDK2, PLIN4, LDB3, STAT5B, TCF7, SYMPK, CTIF, CEBPD, FRMD4A, UBR4, ROR2, PEAK1, PARM1, MYO9A, WDFY2, BICRA,
SPTAN1, KIAA1755, CHD9, TNXB, ARMCX4, HIF3A, SATB1, COL15A1, SERPINA5, GARRE1, ITPR1, TNS2, CCN2, PDE5A, TACC2, ENOSF1, GATA5, ALDH1A2, TNRC6B, SH3PXD2B, CLEC16A, GTF2IRD2B, MIDEAS, CLIP3, A4GALT,
FAM107A, GTPBP1, EPPIN-WFDC6, ACTG2, RNF152, DMPK, ZZEF1, RP11-188C12.2, SLMAP, EXD3, ZEB2, PARP6, SSC5D, CSPG4P12, ATXN7, PCDHGB7, PTPN14, BHLHE40, ENG, NISCH, RP11-274B21.1, PIP5K1C, GABBR1, RAPGEF3, SLF2
